Organism: Caenorhabditis elegans
Source: Alliance of Genome Resources disease annotations
Evidence codes: IEA electronic annotation

Associated genes (3):
- aakg-3 (CBS domain-containing protein): implicated via orthology, IEA based on SNF4 (Sce)
- aakg-1 (CBS domain-containing protein): implicated via orthology, IEA based on PRKAG2 (Hsa), SNF4 (Sce)
- aakg-2 (CBS domain-containing protein): implicated via orthology, IEA based on SNF4 (Sce)

Disease: lethal congenital glycogen storage disease of heart
A glycogen storage disease characterized by glycogenosis confined to the heart, hypoglycemia and cyanosis, and has material basis in autosomal dominant inheritance of heterozygous mutation in the gene encoding the noncatalytic gamma-2 subunit of AMP-activated protein kinase (PRKAG2) on chromosome 7q36.
Identifier: DOID:0090101
Synonyms: fatal congenital hypertrophic cardiomyopathy due to glycogenosis; fatal congenital hypertrophic cardiomyopathy due to GSD; fatal congenital nonlysosomal cardiac glycogenosis; glycogen storage disease of heart; phosphorylase kinase deficiency of heart
Parent terms: is a physical disorder; is a heart disease; is a glycogen storage disease
